Relations of Homo sapiens DCAF12L1 in curated interaction databases, through Pathway Commons

DCAF12L1 interacts with DCAF12L2 (IntAct/BioGRID) [PMID 28514442, 33961781]; SH2D2A (IntAct/BioGRID) [PMID 25814554].